small ribosomal subunit
Xenopus tropicalis, Gene Ontology annotations

The smaller of the two subunits of a ribosome.

Identifier: GO:0015935
Synonyms: ribosomal small subunit
Parent terms: is a ribosomal subunit
Child terms with annotated genes: organellar small ribosomal subunit (25); cytosolic small ribosomal subunit (28)
Aspect: cellular component
Evidence codes: IBA biological aspect of ancestor; IEA electronic annotation

Genes annotated directly (1):
- rps18 (ribosomal protein S18): part of, IBA

Genes annotated directly: part of, IEA (12):
- dap3 (death associated protein 3)
- mrps12 (mitochondrial ribosomal protein S12)
- mrps16 (mitochondrial ribosomal protein S16)
- mrps2l (28S ribosomal protein S2, mitochondrial-like)
- rbm6 (RNA binding motif protein 6)
- rps15 (ribosomal protein S15)
- rps2 (ribosomal protein S2)
- rps23 (ribosomal protein S23)
- rps3 (ribosomal protein S3)
- rps5 (ribosomal protein S5)
- rps9 (ribosomal protein S9)
- rpsa (ribosomal protein SA)

Further genes annotated to more specific terms (43):
mrps6, rps3a, mrps26, mrps22, mrps18c, mrps2, mrps27, rps28, mrps17, mrps18a, rps27, mrps10, rps27l, rps25, mettl17, fau, mrps9, rps10, mrps11, rps24, rps19, cdr2l, rps8, mrps5, rps11,
mrps18b, mrps28, mrps15, mrps14, rps4x, rps12, mrps31, rps15a, mrps35, rps13, rps20, rps26, rps16, rps7, rps21, rps29, mrps7, rps14
